Organism: Candida dubliniensis CD36
Source: Gene Ontology annotations
Aspect: cellular component
Evidence codes: IEA electronic annotation

Genes annotated directly: located in, IEA (7):
CD36_61580, PEX1, PEX13, PEX19, POX1, POX1-3, PXP2

Further genes annotated to more specific terms (2):
CD36_32460, CD36_71770

GO term: peroxisome
A small organelle enclosed by a single membrane, and found in most eukaryotic cells. Contains peroxidases and other enzymes involved in a variety of metabolic processes including free radical detoxification, lipid catabolism and biosynthesis, and hydrogen peroxide metabolism.
Identifier: GO:0005777
Parent terms: is a microbody
Child terms with annotated genes: peroxisomal membrane (2)
